Organism: Homo sapiens
Source: KEA3, The Kinase Library library
Content: substrates predicted from peptide-array kinase motifs

Predicted substrates (801):
HERC4 SGSM1 RANBP2 CEP112 CBX4 PPP1R12A TP53RK PHLDB2 SOX9 P2RY2 ARHGAP21 KDM5C DMTN ZNF394 KIF1C ADGRG7 ARHGEF17 SLC4A2 GOLGA5 CABLES2 HK2 BCL9L ANK3 SAMSN1 TMEM9B
TPH1 TP53BP2 ZRANB1 SP100 EPPK1 CEP128 SHANK3 NEURL1B BNIPL CAMSAP2 PFAS OGT SORBS2 ERBIN ITSN1 GRIPAP1 ECT2 POM121C KIF27 GPR15 NCAPH GFPT2 XAF1 MAP4K1 SPG11
FNIP1 RFX7 MAP3K7 EPN2 C2CD2 POLR2M RIMS3 ZC3H13 MTCH1 DGKZ LRRFIP2 NHS POM121 HSF1 MAP1S MYO5B NCOA6 NUMB TAPT1 INCENP OSBPL10 LAYN NAV1 MINK1 MAP7D1
BRCC3 RPAP3 MAPKBP1 FAM53B KANSL1L TTLL11 SLC18B1 BAZ2B KLC3 WDR20 CAMK2A RPL13 HTR7 ITSN2 P4HB UQCRC1 SIPA1 CEP170 FAM91A1 WASHC2A MTUS1 PDE3A TBC1D4 EI24 ARAP3
MZT2A PDE3B PLCL1 GPBP1 ADAM9 MTMR3 LYST SRSF10 CRTC2 DLG5 FAM199X PIK3R5 TCEA1 ARHGAP20 TBC1D22B MLLT10 GPATCH2 MZT2B RAPGEF6 HDAC8 JCAD USP40 CDC25A CLVS2 GABRB3
SACK1G SCN11A MTSS2 GEMIN5 STAC2 KANK2 CTBP1 SLC39A3 RBM14 UBA1 MAP7D2 PRR14 PI4KA RRP1B ZFC3H1 CLK3 MKNK1 MLLT3 NSRP1 AKAP12 HTR2A USP34 GRN GCOM1 TRAK2
CLK2 SENP7 TNFRSF10A JAKMIP1 KRCC1 VIPAS39 PIK3R1 APTX GPR174 NIN DLC1 NCOR2 FHIP1B PABIR1 PLD1 WHRN PLEKHA3 SSH3 SPECC1 USP13 CHRNA4 MAP1LC3A NOAZFP HECW1 UBR5
PPP1R1C PSD3 RPL27A LSM7 PLA2G4C SLC45A4 PIP5K1B JRK MEPCE BRCA2 NCOR1 ARHGAP39 SH2D3C ZC3HAV1 ADD3 ABLIM3 CFTR GTF3C2 TRIM17 MID1 RERE PIP5K1A PABIR2 SLC7A2 PRKD3
RUSC2 ZFYVE9 KCTD20 PALM2AKAP2 UBE2O NFATC2 GPBP1L1 CERT1 HEXD ARHGAP30 SH2B3 KCNJ16 TLK1 MAST4 SLC20A1 PPP1R3D MLPH BBX PRKD2 DMXL1 HMGB1 KIDINS220 CUL5 TCF20 STK3
JAG1 DOCK5 ULK1 TRAPPC14 MSH2 SLC14A2 REEP3 LLGL2 MCM9 LONRF1 TRPM2 EPC1 TP53BP1 FASN NDUFB7 DOK3 FCHO2 SASH3 SRCAP UCKL1 ZNF84 RASSF4 PFKP FADD DCUN1D4
SHANK1 GSK3B TMEM214 SACK1B ZNF462 CLIP1 RASGRP2 SENP6 PRRC2B RAVER1 BAZ1A SMTN BTBD7 ZFP91 KLC4 RFFL YLPM1 PLEKHA5 KCNA2 PHKA2 PITPNC1 TRAK1 PNPLA2 SAXO6 KANK4
CCDC88B UBR1 MGLL SHROOM4 ALKBH5 PRKDC SUPT16H CDC42EP4 NAV2 LARP1 CUL4A XPO1 IER3 YJU2B MTCL2 TMEM100 SYN1 RPRD1A ARHGAP17 SPAG5 NEK3 EDC3 CCNY DST ZNRF2
TAF15 ATP1B4 HUWE1 WDR62 PIM3 CAMSAP3 MINDY4 KMT2A RIPOR2 CIAPIN1 WDR81 TMCC3 SECISBP2L PCDH10 DOP1A CDC26 FLNA GATA6 RIMS2 RHBDF2 ADRA1A MAP3K20 KIAA1217 ZBTB44 EEPD1
SKIC2 MAP4K3 CAMKK1 PRICKLE2 SPEG CTNND1 OTOP3 HMGCR NEK1 IL2RA RECQL4 PRM2 PPM1H RABEP1 KCNN3 CTDSPL2 PHC3 PREP ATP2B1 GRM7 HDGFL2 DISP2 LIPE SSH1 RAP1A
DUOX1 CBY1 PPP6R3 PPFIBP1 NFRKB DUSP9 CCSER2 ASH1L FAM53C ZNF337 GTSE1 FGF1 LSR CDKN1A AEBP2 PHC2 KCNH2 RAP1B PHKA1 STX12 MYO19 SPN TRA2B PPP1R8 TRPM7
PTPN3 TRPS1 RBM22 IRS1 TFAP2A PPP1R1B RUVBL2 WWC1 ARHGAP19 WDFY3 SYTL2 H2BC3 GRIN1 TBC1D30 NEB RAB11FIP1 EP300 TRAPPC10 PPP1R13L E2F7 CHERP ROBO1 MTMR4 PPIP5K2 CCDC88A
PCNT HMGXB4 RNF111 CDK9 RNF157 HDAC5 PCTP HDAC4 ANKRD27 METTL3 BICC1 UVSSA FGA POU5F1 RBM34 PLEKHO2 TPCN1 BRCA1 STRN3 GALNT2 NOP2 TOP2A INTS3 PPP1R1A ARHGAP32
DLGAP4 TJP2 WDR7 PIGB EIF4G1 BAIAP2L2 FKBP15 GRK7 PLCL2 PCDH12 BMAL1 PSD2 ARAP2 TPH2 KCNB2 ZNF692 ACACB FRMD4B MSANTD4 PIKFYVE CCDC18 ORC1 TNS1 NET1 MCU
MAP3K3 REM2 PTPN1 ARHGEF19 MACF1 MSN NOP56 SYTL1 FCMR SHCBP1 TBC1D10C LYL1 PLEKHA6 HNF4A CKAP5 FOXO4 DENND4A REPS1 STXBP5 CIC CTDP1 ZNF212 SCAF1 TATDN2 DUSP7
NOP58 OSTM1 FGD1 SHANK2 TMEM200A SRSF2 HECW2 ASAP1 FRYL AHDC1 SYNJ1 OSBPL6 CDK12 SNIP1 ABL1 ASPHD1 AKAP5 PRAM1 DHX36 OSBPL7 MYO18A KCNK9 PRRC2A SYNE2 HDAC9
APBA2 LYAR GSK3A MPIG6B CAMKK2 DAPK1 RPTOR APC ABL2 BRAF PDZD7 HDAC7 PTPN21 NGEF IQGAP2 PYGO2 RGS18 IER2 ARFGEF2 ARHGAP23 ZNF318 NFE2L2 GFPT1 CAVIN2 SLC20A2
PELI1 OSBPL3 PPP1R3G PHLPP1 MSL2 MID2 CDCA2 IQCE RALA RSBN1 SPAG9 NFATC1 BOD1L1 SPAST RARA CARMIL2 PRPSAP2 DNAJC21 KANK1 RARG NF1 SLC24A2 RBM12B WNK1 TFAM
MTFR1L MTCL1 PANK2 EML4 TMEM40 EXPH5 TRPC1 APOBEC3B SCLT1 PRRT3 DAPK2 ARHGAP15 TOR4A MTSS1 MRPL17 GNL3L GGA2 CCDC86 SH3BP2 BLTP2 CDCA7 PRKD1 KIF13A RREB1 SON
GFAP MCOLN2 CDKN1B BMPER TJP3 SORBS1 JPH3 TRPV1 GRIN2B MAPKAP1 LBR FOXO1 RAB18 MATR3 DEPDC5 REEP1 MBOAT7 KMT2D JAKMIP2 KDM3B CDC27 SNURF CHKB SLC9A5 BRWD1
KIF23 MEFV KLC2 MICALL1 ZBTB35 NUP98 NCK1 USP8 MAST3 ARHGEF12 RHPN2 EPB41L4A PDE7B BSN AFF2 ATF1 TBC1D1 ZFP36L2 PLEKHM3 ATRX SETD2 MYO9B RRAD WASHC2C PHETA1
CDK13 APBB2 UBE3A CD22 PLEKHH2 PSD4 MDC1 RASIP1 MISP SELENON CDKN1C YTHDF2 PRPF8 TLN1 CHD8 CUX1 RIMS1 SH3RF1 FRMD8 WIPF2 PI4KB PPP1R12C GPSM2 KCNK2 ZNF687
MVD GABRB1 FLII SIPA1L3 DCAF10 NOTCH2 PLCD3 ATXN1 CYS1 MYO1F AJM1 RCSD1 NAV3 KCNK3 ANKS1A SOWAHB WDR44 PARP1 MAST2 BDP1 TERT FHOD3 RGS3 PIANP BAHD1
SRGAP2 LIN9 FBXO42 SMC5 OSBPL11 TNFRSF11A ARHGAP27 SP140 CEP57 DAAM2 CDK5R1 PTPN5 ATOSB SRRM2 EXOC2 ITGA6 ISCU STRADA PDZD2 BRD1 BMX TAB2 TDRP CRYBG3 FNDC3B
NCAPH2 PLEC BIRC6 ARHGAP29 CEP170B TESK1 TERF2IP PTPDC1 LNX1 DSP PRDM2 KCNN2 TBC1D14 MYOM3 RALY LURAP1 PRAG1 PRKAG2 ARHGAP6 CASP9 GIT2 NOL10 SOX4 SENP2 RASAL3
DOT1L PFKFB2 FAM171B EMSY NIPBL MIDEAS LRRC47 IRS2 ARHGEF2 GEM MAP3K11 PBRM1 SUCO RHBDF1 SIRT7 RAPGEF2 SNTB2 CDC25B ADCY6 FAM117B PKLR ARHGAP11A PDE11A PLK1 SF1
THOP1 CGN TBX15 KIAA1614 RND3 SH3BP4 CDK17 MAP3K2 ATAD2 KIAA1210 STAR ZDHHC5 TP53I11 DDX28 CREB1 FGD6 MISP3 ZNF609 REEP4 NADK RALGAPA1 NOSIP MB21D2 SLC39A10 KDM1B
SLC38A1 MARCHF7 LRFN1 DONSON SH3RF3 ARHGEF28 MIIP TET2 PIK3R4 PAK6 CTR9 APC2 SPHK2 AMPH WDCP TASOR EPB41 ARHGEF7 TTN SUGP2 CDK18 TRA2A EIF4G3 PPP1R12B KCNK18
SIT1

Kinase: AMPKA2 (protein kinase AMP-activated catalytic subunit alpha 2)
